Organism: Homo sapiens
Source: Gene Ontology annotations
Aspect: biological process
Evidence codes: IMP mutant phenotype

Genes annotated directly (1):
- JMJD8 (jumonji domain containing 8): involved in, IMP PMID:27199445

GO term: regulation of pyruvate kinase activity
Any process that modulates the frequency, rate or extent of pyruvate kinase activity.
Identifier: GO:1903302
Synonyms: regulation of ATP:pyruvate 2-O-phosphotransferase activity; regulation of phosphoenol transphosphorylase activity; regulation of phosphoenolpyruvate kinase activity
Parent terms: is a regulation of transferase activity
